microRNA set: dendritic tree
Species: Mus musculus
Database: miEAA, miRPathDB GO Cellular component mature

microRNAs (2):
- mmu-miR-142a-5p
- mmu-miR-3080-3p
